# PMC10006233-41467 2023 36824 MOESM4 ESM.xlsx-Secretome S-Secretome Mass-Spec Analysis S HS-5 LYNKO Vs LYNWT MAP3K14

Organism: Homo sapiens
Source: Enrichr library Rummagene kinases
Set type: gene sets mined from supplementary tables of open-access papers
Resource: https://rummagene.com/

Genes (1972):
AAMP, AARS1, AASDHPPT, ABCE1, ABCF1, ABHD10, ABHD11, ABHD14A, ABHD14B, ABI3BP, ABRACL, ACAA2, ACAT1, ACAT2, ACBD3, ACIN1, ACLY, ACO1, ACO2, ACOT1, ACOT2, ACOT7, ACP1, ACTA1, ACTB,
ACTL6A, ACTN1, ACTN4, ACTR1A, ACTR2, ACTR3, ACY1, ADA, ADAM10, ADAM15, ADAM17, ADAM9, ADAMTS1, ADAMTS12, ADAMTS4, ADAR, ADD1, ADGRG6, ADGRL2, ADH5, ADI1, ADK, ADM, ADNP, ADPRS,
ADSL, ADSS2, AFG3L2, AGO2, AGRN, AHCY, AHNAK, AHNAK2, AHSA1, AIDA, AIFM1, AIMP1, AIP, AK1, AK2, AKAP12, AKAP8L, AKR1A1, AKR1B1, AKR7A2, AKR7A3, AKR7L, ALCAM, ALDH16A1, ALDH18A1,
ALDH7A1, ALDH9A1, ALDOA, ALDOC, ALYREF, AMIGO2, AMPD2, ANG, ANGPTL2, ANGPTL4, ANLN, ANP32A, ANP32B, ANP32CP, ANP32E, ANPEP, ANTXR1, ANXA1, ANXA2, ANXA2P2, ANXA5, AP1B1, AP1G1, AP1M1, AP2A1,
AP2A2, AP2B1, AP2M1, AP3B1, AP3D1, APEH, APEX1, API5, APIP, APLP2, APOB, APOM, APP, APPL1, APRT, ARCN1, ARF1, ARF4, ARGLU1, ARHGAP1, ARHGAP18, ARHGDIA, ARIH1, ARL3, ARPC1A,
ARPC1B, ARPC2, ARPC3, ARPC4, ARPC5, ARPIN, ASL, ASNS, ASS1, ATG3, ATIC, ATOX1, ATP1B3, ATP5F1B, ATP5IF1, ATP6AP1, ATP6AP2, ATP6V1A, ATP6V1B2, ATP6V1C1, ATRN, ATXN10, ATXN2L, AXL, B2M,
B3GNT2, B3GNT9, B4GALT1, B4GALT4, B4GAT1, BAG3, BANF1, BASP1, BCAP31, BCAS2, BCAT1, BCCIP, BCLAF1, BGN, BIN1, BLMH, BLVRA, BLVRB, BMP1, BMP2, BMPER, BOLA2, BOLA2B, BPNT1, BPNT2,
BRD4, BSG, BTD, BTF3, BTF3L4, BUB3, BZW1, BZW2, C1QBP, C1QL1, C1QTNF3, C1R, C1RL, C1S, C3, CA12, CAB39, CACHD1, CACYBP, CAD, CALD1, CALM3, CALR, CALU, CAND1,
CANT1, CANX, CAP1, CAPG, CAPN1, CAPN2, CAPNS1, CAPRIN1, CAPZA1, CAPZA2, CAPZB, CARHSP1, CARM1, CARS1, CASP3, CAST, CAVIN1, CBFB, CBR1, CBR3, CBS, CBX1, CBX3, CBX5, CCAR2,
CCBE1, CCDC12, CCDC124, CCDC25, CCDC6, CCDC80, CCL2, CCN1, CCN2, CCN3, CCS, CCT2, CCT3, CCT4, CCT5, CCT6A, CCT7, CCT8, CD109, CD248, CD2AP, CD44, CD59, CD81, CD82,
CD9, CD99, CD99L2, CDC37, CDC42, CDC5L, CDCP1, CDH13, CDH2, CDK2, CDK4, CDKN2A, CDV3, CEACAM1, CEACAM5, CEACAM6, CEACAM7, CEMIP2, CEP170, CFB, CFH, CFL1, CFL2, CHCHD4, CHD4,
CHID1, CHMP3, CHMP4B, CHMP4BP1, CHMP5, CHORDC1, CHST14, CHST3, CHURC1, CIAO1, CIAPIN1, CIRBP, CKAP5, CKB, CLASP1, CLEC11A, CLIC1, CLIC4, CLINT1, CLIP1, CLIP2, CLMP, CLSTN1, CLSTN3, CLTA,
CLTB, CLTC, CLU, CMBL, CMPK1, CNBP, CNDP2, CNN2, CNN3, CNOT12, CNOT3, CNPY2, COCH, COL12A1, COL16A1, COL1A1, COL1A2, COL3A1, COL4A1, COL4A2, COL5A1, COL5A2, COL6A1, COL6A2, COL6A3,
COL7A1, COMP, COPA, COPB1, COPB2, COPE, COPG1, COPS2, COPS3, COPS4, COPS5, COPS6, COPS7A, COPS7B, COPS8, COPZ1, CORO1B, CORO1C, COTL1, COX17, COX5A, COX6B1, CPA4, CPD, CPE,
CPNE1, CPOX, CPPED1, CPQ, CPVL, CRABP2, CRIM1, CRIP1, CRIP2, CRK, CRKL, CRLF1, CRTAP, CRYZ, CS, CSDE1, CSE1L, CSF1, CSF2, CSF3, CSNK2A1, CSNK2A3, CSNK2B, CSPG4, CSRP1,
CST3, CSTA, CSTB, CSTF1, CSTF2, CSTF3, CTBS, CTHRC1, CTNNA1, CTNNB1, CTNNBL1, CTPS1, CTSA, CTSB, CTSC, CTSD, CTSF, CTSH, CTSL, CTSS, CTSV, CTSZ, CTTN, CUL1, CUL2,
CUL3, CUL4B, CUL5, CUTA, CWC15, CXCL1, CXCL10, CXCL16, CXCL2, CXCL3, CXCL5, CXCL6, CYB5R2, CYCS, CYFIP1, CYRIB, CZIB, DAG1, DAP, DARS1, DBI, DBN1, DBNL, DCBLD2, DCK,
DCN, DCPH1, DCPS, DCTD, DCTN1, DCTN2, DCTN4, DCTPP1, DCUN1D1, DCXR, DDAH1, DDAH2, DDB1, DDR2, DDT, DDTL, DDX1, DDX17, DDX21, DDX39B, DDX3X, DDX42, DDX46, DDX6, DEK,
DENR, DERA, DFFA, DHRS2, DHX15, DHX9, DIABLO, DIAPH1, DIDO1, DKC1, DKK1, DKK3, DLD, DNAH8, DNAJA1, DNAJB1, DNAJB11, DNAJC3, DNAJC8, DNAJC9, DNASE2, DNER, DNM1L, DNM2, DNMT1,
DNPEP, DPP3, DPP7, DPP9, DPY30, DPYSL2, DPYSL3, DR1, DRG1, DSG2, DSTN, DTD1, DTYMK, DUSP3, DUT, DYNC1H1, DYNC1I2, DYNC1LI2, DYNLL1, DYNLL2, DYNLRB1, DYNLT1, ECE1, ECH1, ECHS1,
ECI1, ECM1, ECPAS, EDF1, EDN1, EEA1, EEF1A1, EEF1A1P5, EEF1B2, EEF1D, EEF1G, EEF2, EFEMP1, EFEMP2, EFHD2, EFNA5, EFNB1, EFTUD2, EGFR, EHD1, EIF1, EIF1AX, EIF1AY, EIF2A, EIF2AK2,
EIF2B1, EIF2S1, EIF2S2, EIF2S3, EIF2S3B, EIF3A, EIF3B, EIF3C, EIF3CL, EIF3D, EIF3E, EIF3F, EIF3G, EIF3H, EIF3I, EIF3J, EIF3K, EIF3L, EIF3M, EIF4A1, EIF4A2, EIF4A3, EIF4B, EIF4E, EIF4EBP1,
EIF4EBP2, EIF4G1, EIF4G2, EIF4H, EIF5, EIF5A, EIF5AL1, EIF5B, EIF6, ELAVL1, ELOB, ELOC, EMD, EMG1, EMILIN1, EMILIN2, EML4, ENAH, ENG, ENO1, ENO2, ENOPH1, ENPP2, ENSA, ENY2,
EPB41L2, EPB41L3, EPHA2, EPHA4, EPHA5, EPHA7, EPRS1, ERAP1, ERH, ERO1A, ERP29, ERP44, ESD, ESM1, ESYT1, ETF1, EXOSC7, EXOSC8, EXOSC9, EXT1, EXT2, EXTL2, EZR, FABP5, FABP5P3,
FAF1, FAH, FAHD1, FAM20B, FAM20C, FAM3C, FAM50A, FAP, FARSB, FASN, FAT1, FBLN1, FBLN2, FBLN5, FBLN7, FBN1, FBN2, FDPS, FEN1, FERMT2, FGF2, FGFR1, FH, FHL2, FHL3,
FKBP10, FKBP1A, FKBP1C, FKBP2, FKBP3, FKBP4, FLII, FLNA, FLNB, FLNC, FLRT2, FLYWCH2, FN1, FN3KRP, FNTA, FSCN1, FST, FSTL1, FSTL3, FTH1, FTO, FUBP1, FUCA1, FUCA2, FUS,
FUT8, FXN, FXR1, G3BP1, G3BP2, G6PD, GAA, GABARAP, GALNT10, GALNT16, GALNT2, GALNT6, GALNT7, GANAB, GAPDH, GARS1, GART, GAS6, GATD3, GBA1, GBE1, GBP1, GBP2, GBP3, GDF15,
GDI1, GDI2, GEMIN5, GET3, GFUS, GGCT, GGH, GLA, GLB1, GLG1, GLO1, GLOD4, GLRX, GLRX3, GLRX5, GLTP, GLUD1, GLUD2, GM2A, GMFB, GMPPB, GMPR2, GMPS, GNAI2, GNAS,
GNB1, GNB2, GNG11, GNPDA1, GNPDA2, GNPNAT1, GNPTG, GNS, GOLGB1, GOLIM4, GOLM1, GON7, GOT1, GOT2, GPC1, GPC6, GPI, GPNMB, GPS1, GRB2, GREM1, GRHPR, GRN, GRPEL1, GSN,
GSPT1, GSR, GSS, GSTO1, GSTP1, GSTT2, GSTT2B, GTF2F1, GTF2F2, GYG1, H1-2, H1-5, H2AC20, H2BC13, H3C13, H3C14, H3C15, HABP2, HADH, HAGH, HARS1, HAT1, HCFC1, HDAC2, HDGF,
HDGFL2, HDLBP, HEBP1, HEBP2, HERC4, HEXA, HEXB, HEXIM1, HGS, HIBADH, HINT1, HINT2, HK1, HMBS, HMGA1, HMGA2, HMGB1, HMGB2, HMGB3, HMGCS1, HMGN2, HMGN3, HNRNPA0, HNRNPA1, HNRNPA1L2,
HNRNPA1L3, HNRNPA2B1, HNRNPA3, HNRNPAB, HNRNPC, HNRNPCL1, HNRNPCL2, HNRNPCL4, HNRNPD, HNRNPDL, HNRNPF, HNRNPH1, HNRNPH3, HNRNPK, HNRNPL, HNRNPM, HNRNPR, HNRNPU, HNRNPUL2, HPCAL1, HPRT1, HS1BP3, HS3ST3B1, HS6ST2, HSBP1,
HSP90AA1, HSP90AA4P, HSP90AB1, HSP90AB3P, HSP90B1, HSP90B2P, HSPA13, HSPA1B, HSPA4, HSPA5, HSPA8, HSPA9, HSPB1, HSPBP1, HSPD1, HSPE1, HSPG2, HSPH1, HTRA1, HYOU1, HYPK, IARS1, IARS2, ICAM1, ICAM5,
IDE, IDH1, IDS, IFI30, IFI35, IFIT1, IFIT1B, IFIT2, IFIT3, IGF1, IGF2, IGF2R, IGFBP2, IGFBP3, IGFBP4, IGFBP5, IGFBP6, IGFBP7, IGFBPL1, IL19, IL1B, IL1RAP, IL24, IL6, IL6ST,
IL7R, ILF2, ILF3, ILKAP, IMPA1, IMPDH2, INHBA, INPP1, IPO4, IPO5, IPO7, IPO9, IQGAP1, IRF2BPL, ISG15, ISG20, ISOC1, IST1, ITGA2, ITGA3, ITGA4, ITGA5, ITGB1, ITGBL1, ITM2B,
IVL, JPT1, JPT2, KARS1, KAZALD1, KHDRBS1, KHSRP, KIAA0319L, KIF23, KIF5B, KIFBP, KLC1, KPNA2, KPNA4, KPNA6, KPNB1, KTN1, KYNU, L3HYPDH, LACTB2, LAMA1, LAMA2, LAMA4, LAMA5, LAMB1,
LAMB2, LAMC1, LAMP1, LAMP2, LAMTOR3, LAMTOR5, LAP3, LARP1, LASP1, LAYN, LCN2, LDHA, LDHB, LDLR, LFNG, LGALS1, LGALS3, LGALS3BP, LGMN, LIF, LIG1, LIMA1, LIMS1, LIN7C, LIPA,
LMAN1, LMAN2, LMCD1, LMNA, LMNB1, LMNB2, LMO7, LNPEP, LONP1, LOX, LOXL2, LPXN, LRP1, LRP11, LRPPRC, LRRC15, LRRC47, LRRC59, LRRFIP1, LRRFIP2, LSM1, LSM12, LSM14A, LSM2, LSM3,
LSM4, LSM8, LTA4H, LTBP1, LTBP2, LTBP3, LTBP4, LUC7L2, LUC7L3, LUM, LUZP1, LXN, LY96, LYAR, LYPLA1, LYPLA2, LYPLAL1, LZIC, LZTFL1, MACF1, MACROH2A1, MAGOHB, MAMDC2, MAN1A1, MAN1B1,
MAN2A1, MANBA, MANF, MAP1B, MAP1LC3B, MAP1LC3B2, MAP1S, MAP2K1, MAP2K2, MAP3K2, MAP4, MAP7D1, MAPK1, MAPRE1, MARCKS, MARS1, MAT2A, MAT2B, MATR3, MAVS, MBTPS1, MCFD2, MCM2, MCM3, MCM4,
MCM5, MCM6, MCMBP, MCRIP1, MCTS1, MDH1, MDH2, MDK, MEGF6, MELTF, MEMO1, MESD, MET, METAP2, METRNL, MFAP1, MFAP2, MFGE8, MGAT1, MGAT2, MGAT4B, MGAT5, MICA, MICB, MICOS10-NBL1,
MIF, MILR1, MINPP1, MIX23, MKI67, MME, MMP1, MMP10, MMP14, MMP19, MMP2, MMP3, MNDA, MOB1A, MRC2, MRI1, MRPL12, MRTO4, MSN, MT1X, MT2A, MTA2, MTAP, MTDH, MTERF1,
MTHFD1, MTHFS, MTPN, MTREX, MVP, MXRA8, MYCBP, MYDGF, MYG1, MYH10, MYH9, MYL12A, MYL12B, MYL6, MYOF, NAA10, NAA11, NAA15, NAA25, NAA50, NACA, NAE1, NAGA, NAGK, NAMPT,
NANS, NAP1L1, NAP1L4, NAPA, NARS1, NASP, NAXE, NBL1, NCAM1, NCBP2, NCBP2AS2, NCBP2L, NCKAP1, NCOA5, NDRG1, NDRG3, NDUFAB1, NECTIN1, NECTIN2, NEGR1, NEK9, NENF, NEO1, NEU1, NFASC,
NFYC, NHLRC2, NIBAN1, NIBAN2, NID1, NID2, NIF3L1, NIT1, NIT2, NLE1, NLN, NME1, NME1-NME2, NME2, NME2P1, NMI, NMT1, NNMT, NOLC1, NOMO1, NOMO2, NOMO3, NONO, NOP2, NOP56,
NOTCH2, NPC2, NPEPPS, NPLOC4, NPM1, NPM3, NPTX1, NPTX2, NPTXR, NR2C2AP, NRBP1, NRDC, NRG1, NRP1, NRP2, NSFL1C, NSRP1, NT5C2, NT5DC1, NT5E, NTM, NTN4, NTNG1, NUCB1, NUCB2,
NUCKS1, NUCLEOLIN, NUDC, NUDCD1, NUDT2, NUDT21, NUDT5, NUDT9, NUFIP2, NUMA1, NUP153, NUP50, NUP93, NUTF2, OAF, OAT, OCIAD1, OGA, OGFOD1, OGFR, OLA1, OLFM1, OLFML2B, OLFML3, OPA1,
OS9, OSBP, OSBPL8, OSGEP, OSMR, OSTF1, OTUB1, OTULIN, OXCT1, OXSR1, P3H1, P4HA1, P4HB, PA2G4, PABPC1, PABPC3, PABPC4, PABPN1, PACSIN2, PAF1, PAFAH1B1, PAFAH1B2, PAFAH1B3, PAICS, PAIP1,
PAK1, PAK2, PALM2AKAP2, PAM, PAMR1, PAPOLA, PAPPA, PAPSS1, PAPSS2, PARK7, PARP1, PARVA, PAXX, PBDC1, PCBP1, PCBP2, PCDHGC3, PCMT1, PCNA, PCNP, PCOLCE, PDAP1, PDCD10, PDCD4, PDCD5,
PDCD6, PDCD6IP, PDGFB, PDGFC, PDGFRL, PDIA3, PDIA4, PDIA6, PDLIM1, PDLIM4, PDLIM5, PDLIM7, PDPR, PDS5A, PDXK, PEA15, PEBP1, PFAS, PFDN1, PFDN2, PFDN4, PFDN5, PFDN6, PFKL, PFKP,
PFN1, PFN2, PGAM1, PGAM4, PGD, PGK1, PGLS, PGM1, PGM2, PGM2L1, PGM3, PGP, PGPEP1, PHAX, PHF5A, PHGDH, PHPT1, PICALM, PIN1, PITHD1, PITPNA, PITPNB, PKM, PLA2G15, PLAT,
PLAUR, PLBD2, PLCB3, PLCG1, PLEC, PLIN3, PLOD1, PLOD2, PLOD3, PLRG1, PLS3, PLXNB2, PM20D2, PML, PMM2, PNN, PNP, PNPO, PNPT1, PODXL, PODXL2, POFUT1, POLE3, POLR1G, POLR2D,
POMGNT1, POSTN, PPA1, PPA2, PPAT, PPCS, PPIA, PPIB, PPIC, PPIF, PPIL1, PPIL3, PPM1F, PPM1G, PPME1, PPP1CA, PPP1CB, PPP1R12A, PPP1R14B, PPP1R18, PPP1R2, PPP1R2B, PPP1R2P1, PPP1R7, PPP1R8,
PPP2CA, PPP2R1A, PPP2R2A, PPP2R5D, PPP3CA, PPP4R2, PPP5C, PPP6R3, PPT1, PPWD1, PQBP1, PRCP, PRDX1, PRDX2, PRDX3, PRDX4, PRDX5, PRDX6, PREP, PRKACA, PRKAR1A, PRKAR2A, PRKCSH, PRKDC, PRMT1,
PRMT5, PRNP, PROCR, PRPF19, PRPF4, PRRC2C, PRSS23, PSAP, PSAT1, PSG1, PSG3, PSG4, PSG6, PSG7, PSG8, PSG9, PSMA1, PSMA2, PSMA3, PSMA4, PSMA5, PSMA6, PSMA7, PSMB1, PSMB2,
PSMB3, PSMB4, PSMB5, PSMB6, PSMB7, PSMB8, PSMB9, PSMC1, PSMC2, PSMC3, PSMC4, PSMC5, PSMC6, PSMD1, PSMD10, PSMD11, PSMD12, PSMD13, PSMD14, PSMD2, PSMD3, PSMD4, PSMD5, PSMD6, PSMD7,
PSMD8, PSMD9, PSME1, PSME2, PSME3, PSMG1, PSMG2, PSPC1, PTBP1, PTER, PTGES3, PTGR1, PTK7, PTMA, PTMS, PTPA, PTPN1, PTPN11, PTPN12, PTPRF, PTPRG, PTPRJ, PTPRK, PTPRS, PTRHD1,
PTX3, PUF60, PWP1, PXDN, PXN, PYGB, PYGL, PYHIN1, PYM1, QARS1, QDPR, QSOX1, QSOX2, RAB11B, RAB11FIP5, RAB14, RAB1A, RAB2A, RAB6A, RAB6C, RAB6D, RAB7A, RABL6, RAC1, RACK1,
RAD23A, RAD23B, RAI14, RALA, RAN, RANBP1, RANBP2, RANBP3, RANGAP1, RAP1B, RAP1BL, RAP1GDS1, RARS1, RBBP4, RBBP7, RBBP9, RBM12, RBM27, RBM3, RBM39, RBMX, RBX1, RCC2, RCN1, RCN2,
RCN3, RDX, RECQL, RELB, RGMB, RGS10, RHOA, RHOC, RIF1, RMDN1, RMDN3, RNASE4, RNASET2, RNF103-CHMP3, RNF114, RNH1, RNMT, RNPEP, RO60, ROBO1, ROCK2, RPA1, RPA2, RPE, RPEL1,
RPL10A, RPL11, RPL12, RPL13, RPL13A, RPL15, RPL17, RPL18A, RPL19, RPL21, RPL22, RPL23A, RPL24, RPL26, RPL26L1, RPL27, RPL29, RPL3, RPL30, RPL31, RPL4, RPL5, RPL6, RPL7, RPL7A,
RPL8, RPL9, RPLP0, RPLP0P6, RPLP1, RPLP2, RPRD1B, RPS10, RPS11, RPS12, RPS13, RPS14, RPS16, RPS17, RPS19, RPS2, RPS20, RPS21, RPS23, RPS26, RPS26P11, RPS27A, RPS28, RPS3, RPS3A,
RPS4X, RPS5, RPS6, RPS8, RPS9, RPSA, RPSA2, RRBP1, RRM2, RRM2B, RRP9, RSF1, RSL1D1, RSU1, RTCB, RTN4, RTN4R, RTRAF, RUVBL1, RUVBL2, S100A10, S100A11, S100A13, S100A16, S100A6,
SAAL1, SAE1, SAFB, SARNP, SARS1, SBDS, SBSN, SCFD1, SCP2, SCRN1, SDC1, SDC2, SDC4, SDCBP, SDF4, SDHA, SEC13, SEC22B, SEC23A, SEC23B, SEC24C, SEC24D, SEC31A, SEMA4C, SEMA5A,
SEMA7A, SEPHS1, SEPTIN10, SEPTIN11, SEPTIN2, SEPTIN7, SEPTIN8, SEPTIN9, SERBP1, SERF2, SERPINA1, SERPINB1, SERPINB2, SERPINB3, SERPINB4, SERPINB6, SERPINB7, SERPINB8, SERPINE1, SERPINE2, SERPINH1, SERPINI1, SET, SETD3, SETSIP,
SEZ6L2, SF1, SF3A1, SF3A2, SF3A3, SF3B1, SF3B2, SF3B3, SF3B4, SF3B5, SF3B6, SFN, SFPQ, SFRP1, SGTA, SH2D4A, SH3BGRL, SH3BGRL3, SH3GL1, SH3KBP1, SHMT1, SHMT2, SIL1, SIRPA, SKP1,
SLC38A10, SLC39A10, SLC3A2, SLIT2, SLK, SMARCC2, SMC1A, SMNDC1, SMS, SMTN, SMU1, SMYD5, SNCA, SND1, SNRNP200, SNRNP40, SNRNP70, SNRPA, SNRPC, SNRPD1, SNRPD2, SNRPD3, SNRPF, SNRPG, SNRPGP15,
SNRPN, SNURF, SNW1, SNX1, SNX12, SNX2, SNX3, SNX6, SNX9, SOD1, SOD2, SORD, SP100, SPAG9, SPARC, SPESP1, SPOCK1, SPTAN1, SPTBN1, SQSTM1, SRA1, SRGN, SRI, SRM, SRP14,
SRP68, SRP72, SRP9, SRPX, SRPX2, SRRM2, SRRT, SRSF1, SRSF11, SRSF2, SRSF3, SRSF6, SRSF7, SSB, SSC5D, SSRP1, ST13, ST13P4, ST13P5, ST3GAL1, ST3GAL6, STAT1, STAU1, STC1, STC2,
STIP1, STK24, STMN1, STRAP, STX12, STXBP1, SUB1, SUCLG1, SUCLG2, SUGT1, SUMF2, SUMO1, SUMO2, SUMO3, SUPT16H, SUPT5H, SUPV3L1, SUSD5, SWAP70, SYNCRIP, SZRD1, TACC3, TAF15, TAGLN2, TALDO1,
TARS1, TAX1BP3, TBC1D13, TBCA, TBCB, TBL1XR1, TCEA1, TCEAL3, TCEAL5, TCN2, TCOF1, TCP1, TFAM, TFG, TFPI, TFPI2, TFRC, TGFB1, TGFB2, TGFBI, TGFBR1, TGFBR3, TGOLN2, THBS1, THBS2,
THBS4, THOC3, THOP1, THRAP3, THUMPD1, THY1, THYN1, TIAL1, TIGAR, TIMM13, TIMM8A, TIMM9, TIMP1, TIMP2, TIPRL, TJP1, TK1, TKT, TLN1, TMA7, TMA7B, TMEM132A, TMOD3, TMPO, TMSB10,
TMSB4X, TNC, TNFAIP6, TNFRSF10A, TNFRSF10B, TNFRSF10C, TNFRSF10D, TNFRSF12A, TNFRSF1A, TNFRSF21, TNFRSF8, TNPO1, TOP1, TOP2A, TOR1AIP1, TOR1B, TP53BP1, TPBG, TPD52L2, TPI1, TPM1, TPM2, TPM3, TPM4, TPMT,
TPP1, TPP2, TPR, TPST1, TPT1, TPT1P8, TPX2, TRAP1, TRIM28, TRIO, TRIOBP, TRIP10, TRIR, TRMT1, TRNT1, TSN, TSNAX, TTC1, TUBA1B, TUBA1C, TUBA4A, TUBB, TUBB3, TUBB4B, TUBB6,
TUFM, TWF1, TWF2, TWSG1, TXLNA, TXN, TXNDC12, TXNDC17, TXNDC5, TXNDC9, TXNL1, TXNL4A, TXNRD1, U2AF2, UAP1, UBA1, UBA2, UBA3, UBA6, UBAP2L, UBE2C, UBE2D3, UBE2I, UBE2K, UBE2L3,
UBE2L5, UBE2L6, UBE2M, UBE2N, UBE2NL, UBE2S, UBE2V2, UBE2Z, UBFD1, UBL4A, UBQLN1, UBR4, UBR7, UBTF, UBXN1, UBXN7, UCHL1, UCHL3, UFD1, UFM1, UGDH, UGGT1, UGP2, UHRF1, ULBP1,
ULBP2, ULBP3, UPP1, UROD, USO1, USP14, USP15, USP5, USP7, UXS1, VAC14, VAPA, VAPB, VARS1, VASN, VASP, VAT1, VAT1L, VBP1, VCAN, VCL, VCP, VEGFA, VEGFC, VGF,
VIM, VNN1, VPS26A, VPS29, VPS35, VTA1, WARS1, WASHC2A, WASHC2C, WBP11, WDFY1, WDHD1, WDR1, WDR12, WDR5, WDR77, WDR82, WNK1, WNT5A, XPNPEP1, XPO1, XPOT, XRCC5, XRCC6, XYLT1,
XYLT2, YAP1, YARS1, YBX1, YBX3, YKT6, YLPM1, YTHDF2, YTHDF3, YWHAB, YWHAE, YWHAG, YWHAH, YWHAQ, YWHAZ, ZC3H14, ZC3H15, ZC3H4, ZNF207, ZPR1, ZRANB2, ZYX

Study: PMC10006233
